Kinase: PRKCE (protein kinase C epsilon)
Species: Homo sapiens
Database: KEA3, Cheng.PPI library
Content: binding partners compiled by Cheng and colleagues

Interacting proteins (59):
- GAD1 (glutamate decarboxylase 1)
- MAPK3 (mitogen-activated protein kinase 3)
- RAF1 (Raf-1 proto-oncogene, serine/threonine kinase)
- HDAC2 (histone deacetylase 2)
- SLC25A4 (solute carrier family 25 member 4)
- TRPV1 (transient receptor potential cation channel subfamily V member 1)
- CHAT (choline O-acetyltransferase)
- YWHAZ (tyrosine 3-monooxygenase/tryptophan 5-monooxygenase activation protein zeta)
- PDPK1 (3-phosphoinositide dependent protein kinase 1)
- COPB1 (coat protein complex I subunit beta 1)
- PECAM1 (platelet and endothelial cell adhesion molecule 1)
- PIK3CB (phosphatidylinositol-4,5-bisphosphate 3-kinase catalytic subunit beta)
- ITGB1 (integrin subunit beta 1)
- STAT1 (signal transducer and activator of transcription 1)
- BAX (BCL2 associated X, apoptosis regulator)
- CNN1 (calponin 1)
- ACTC1 (actin alpha cardiac muscle 1)
- RACK1 (receptor for activated C kinase 1)
- PPP1R14A (protein phosphatase 1 regulatory inhibitor subunit 14A)
- PRKD1 (protein kinase D1)
- PDLIM5 (PDZ and LIM domain 5)
- DSP (desmoplakin)
- ACTA1 (actin alpha 1, skeletal muscle)
- RASGRP3 (RAS guanyl releasing protein 3)
- MAP4K4 (mitogen-activated protein kinase kinase kinase kinase 4)
- SLC4A3 (solute carrier family 4 member 3)
- PRKCA (protein kinase C alpha)
- MAPK1 (mitogen-activated protein kinase 1)
- AFAP1 (actin filament associated protein 1)
- GRIN1 (glutamate ionotropic receptor NMDA type subunit 1)
- HSP90AB1 (heat shock protein 90 alpha family class B member 1)
- FYN (FYN proto-oncogene, Src family tyrosine kinase)
- BTK (Bruton tyrosine kinase)
- TIAM1 (TIAM Rac1 associated GEF 1)
- GAD2 (glutamate decarboxylase 2)
- CFTR (CF transmembrane conductance regulator)
- BRAF (B-Raf proto-oncogene, serine/threonine kinase)
- GNA12 (G protein subunit alpha 12)
- VDAC1 (voltage dependent anion channel 1)
- NUMB (NUMB endocytic adaptor protein)
- RPS6KA2 (ribosomal protein S6 kinase A2)
- GNA13 (G protein subunit alpha 13)
- KRT18 (keratin 18)
- MYH9 (myosin heavy chain 9)
- KRT1 (keratin 1)
- ADAP1 (ArfGAP with dual PH domains 1)
- GJA1 (gap junction protein alpha 1)
- AKAP9 (A-kinase anchoring protein 9)
- H1-1 (H1.1 linker histone, cluster member)
- SNCA (synuclein alpha)
- MYH2 (myosin heavy chain 2)
- KAT5 (lysine acetyltransferase 5)
- SRC (SRC proto-oncogene, non-receptor tyrosine kinase)
- KRT8 (keratin 8)
- RPS6KB2 (ribosomal protein S6 kinase B2)
- GRM5 (glutamate metabotropic receptor 5)
- HK2 (hexokinase 2)
- GRIN2D (glutamate ionotropic receptor NMDA type subunit 2D)
- COPB2 (coat protein complex I subunit beta 2)
